membrane docking
Homo sapiens, miEAA, miRPathDB GO Biological process mature

microRNAs (4):
- hsa-miR-186-5p
- hsa-miR-324-3p
- hsa-miR-15a-5p
- hsa-miR-378a-3p
